Organism: Pseudomonas aeruginosa PAO1
Source: Gene Ontology annotations
Aspect: biological process
Evidence codes: IBA biological aspect of ancestor; IEA electronic annotation

Genes annotated directly (3):
- ppx (exopolyphosphatase): involved in, IEA
- relA (GTP pyrophosphokinase): involved in, IBA
- spoT (guanosine-3',5'-bis(diphosphate) 3'-pyrophosphohydrolase): involved in, IBA

Further genes annotated to more specific terms (15):
- phoR (two-component sensor PhoR)
- PA3313 (hypothetical protein)
- PA2328 (hypothetical protein)
- PA3403 (hypothetical protein)
- PA4351 (acyltransferase)
- fumC2 (fumarate hydratase)
- cysN (bifunctional sulfate adenylyltransferase subunit 1/adenylylsulfate kinase)
- PA1786 (hypothetical protein)
- PA2327 (ABC transporter permease)
- PA4606 (hypothetical protein)
- PA2033 (hypothetical protein)
- PA3938 (taurine-binding protein)
- cysI (sulfite reductase)
- PA3448 (ABC transporter permease)
- PA3936 (taurine ABC transporter permease)

GO term: response to starvation
Any process that results in a change in state or activity of a cell or an organism (in terms of movement, secretion, enzyme production, gene expression, etc.) as a result of a starvation stimulus, deprivation of nourishment.
Identifier: GO:0042594
Parent terms: is a response to stress; is a response to nutrient levels
Child terms with annotated genes: cellular response to starvation (17)
